Phenotype: Neck muscle hypertrophy
Species: Homo sapiens
Database: Human Phenotype Ontology gene annotations
Description: Muscle hypertrophy affecting the muscles of the neck.
Identifier: HP:0012893
Synonyms: Hypertrophy of cervical muscles; Large neck muscles; Overgrowth of neck muscles
Parent terms: is a Skeletal muscle hypertrophy; is a Abnormal morphology of the musculature of the neck

Genes with this phenotype in their diseases (1):
- CIZ1 (CDKN1A interacting zinc finger protein 1): Adult-onset cervical dystonia, DYT23 type (ORPHA:420492, frequent)
